guggulsterone
Homo sapiens, Harmonizome dataset GeneRIF Biological Term Annotations

Set type: biological term
Association: gene-biological term associations from literature-supported statements describing functions of genes
Measurement: association by literature curation

Genes (11):
PTK2, JAK1, JAK2, ABCC1, ABCB1, SRC, STAT3, VEGFA, NFKB1, STAT1, YWHAZ
